Gene set: generation of neurons (GO:0048699)
Species: Caenorhabditis elegans
Database: WormEnrichr library GO Biological Process AutoRIF Predicted zscore
Set type: genes predicted for the term from their co-expression with genes already linked to it

Genes (200):
abts-3, acy-1, acy-2, aex-3, amt-3, apt-9, arcp-1, B0198.3, bug-1, C03H5.6, C29H12.6, cab-1, cah-2, cah-6, cal-4, ccb-1, cdka-1, ceh-24, cest-19, cha-1, che-12, che-2, cka-2, ckr-2, clh-2,
clip-1, cmk-1, cpna-5, ctbp-1, cutl-26, daf-37, daf-5, dgk-1, dgk-3, dgk-5, DH11.5, dmsr-8, dop-2, dop-5, dyn-1, eat-4, egl-2, egl-21, exc-7, exp-2, F07A5.4, F10E7.9, F19C6.3, F20D6.8, F21D12.3,
F28E10.1, F32B5.7, F54E4.3, F54G2.1, F57C7.4, flp-1, fmil-1, frm-3, frm-8, frpr-9, gar-2, gbb-1, gbb-2, glb-24, glb-25, glc-3, glr-1, glr-5, gogo-1, gpa-7, gpcp-1, gpr-158, H01G02.3, H10E21.5, H11E01.3,
ida-1, ilcr-1, inx-1, jip-1, jnk-1, K02F2.5, K05F1.6, K09F5.6, kcnl-1, kcnl-3, kvs-2, kvs-3, lad-2, lev-10, lgc-39, lgc-4, lgc-56, lge-1, lim-4, madd-4, mapk-15, marc-5, max-1, mec-1, mfsd-6,
mgl-3, mpz-1, nca-2, ncx-4, nep-11, nep-21, nhr-1, nlr-1, npr-16, npr-2, npr-3, nrsn-1, nrx-1, nssp-60, nssp-70, olrn-1, pag-3, pde-1, pde-4, pdf-1, pdfr-1, pghm-1, pitp-1, plc-1, pll-1,
plx-2, prhg-1, ptl-1, ptp-1, ptp-3, qui-1, rab-3, rbf-1, rgs-6, rhgf-1, rimb-1, rpy-1, sad-1, sbt-1, seb-3, shk-1, shw-1, sipa-1, slo-1, snt-4, sol-1, srsy-2, ssr-2, sto-2, sul-2,
syd-1, syg-1, T12A7.2, T28D6.4, T28D6.5, tag-180, tbc-16, tbc-8, tmem-132, tpa-1, trk-1, trp-2, twk-17, twk-2, twk-43, tyra-3, ubc-17, unc-1, unc-10, unc-103, unc-104, unc-13, unc-14, unc-18, unc-2,
unc-25, unc-36, unc-41, unc-43, unc-53, unc-7, unc-73, unc-77, unc-79, unc-80, unc-86, unc-9, VM106R.1, W03G11.4, W05H12.1, Y43F8C.3, Y54G2A.26, Y64G10A.7, Y73F8A.5, Y9C2UA.1, zag-1, ZC581.9, zfh-2, ZK265.7, ZK287.1
